Organism: Mus musculus
Source: Enrichr library JASPAR PWM Mouse 2025
Set type: genes with a predicted binding motif of a transcription factor near the promoter
Resource: https://jaspar.elixir.no/

Genes (1416):
Rpsa, Or52e5, Or11h7, Angptl1, Ccdc201, Ccng2, Gpr75, Lats2, Senp2, Klhl24, Or10x1, Klhl8, Suclg1, Slc1a3, Cdh26, Dtd1, Mbd1, Hbs1l, Prr11, Clic1, S100a9, Ugt2a2, Ccnd1, Mars2, Cnot10,
Grem2, Mtrex, Xbp1, Cdkal1, Qtrt2, Rexo5, OR2J2, Rad51b, Dppa4, Cops3, Ppp6r2, SFTPA2, OR4X2, Arl8b, Epcip, Dnai3, Chrna6, Pgbd5, TAS2R13, Mbnl1, Ndn, Serpinb7, Gapvd1, Gpr174, Fabp3,
Tsc1, OR8H3, Rimoc1, Mppe1, Slc11a2, Arl13b, Or6n1, Or5i1, Rbm8a, Taar5, Spata31h1, Krt28, Zmpste24, Atat1, Mtdh, Medag, Or6c65, Bphl, Pls1, Zfp426, Dusp19, Catsperb, Trim52, Bmx, Gdap1,
Slc25a43, Abcc3, Eftud2, Otogl, Fbxw2, Mpz, Cog7, Tln2, Or9q1, Plac8, Cd200r1, Or8b12, Lgals12, Copb1, Ogn, Ucma, Rpap2, DNAH7, Mphosph8, TAAR8, MAGEC3, Lrrc47, Akr1b1, Tor1aip2, Fabp2,
Siglecl1, Pcdhga10, Slc35f6, Psmc1, Slc28a2, Peli2, Ccdc107, Slc10a2, Col4a3, Gmpr2, Ms4a5, ZNF34, Capn7, Pikfyve, M6pr, Dthd1, Depdc1b, Trip13, Ssbp3, Sycp2, Slc25a31, Zscan5b, Nfib, CLDN34, Nbdy,
Dars2, SPDYE21, Smim9, Lgr4, Zbbx, SPINK9, H3Y2, Lrrc19, Med12, Pggt1b, Zcchc17, Spam1, Ccl27a, Il13ra2, Ndrg4, Rpp14, Gpr22, Gxylt1, Itm2c, Ttc19, Rnasel, Fasn, Tnfsf15, Tmem126a, H2az2,
Ktn1, Or8b8, Bpgm, Cdh13, Or5m11, Rmdn2, Lyrm7, Abi3bp, HBE1, Myrfl, Wdr38, Pnpla6, Tdo2, Tmem35b, OR5T2, Gzmb, Evi2b, Cfap210, Pcdhga11, Spink6, Mmp28, Lipt2, OR7G2, Il36rn, Rgs4,
SERPINB3, Ercc2, Ern2, Soat1, Foxn3, Dnah6, Knl1, RNASET2, Sema3e, Pxt1, Ankrd37, Ptprq, Srp54a, Bcl11b, Abhd4, Sema3a, Cyb5r1, Tmem225, Otop3, Cngb3, Adcy6, Ermn, Dnah12, OR2T5, Phox2b,
Runx2, Fstl5, Stx8, OR4C45, Cyp7a1, Dlg1, Foxo1, Appl2, Manbal, Grm5, Ksr2, Ccr5, Scfd1, Sass6, Or4b1, Atp7b, Robo3, Havcr1, Ctso, Rhog, Idi2, Ipo7, Or5ap2, Dbr1, Clca1,
Skida1, Kmt5c, Grxcr2, Tlr1, OR10K1, B4gat1, Fhip2a, Efcab5, Sfrp1, Ash2l, Lrrc10, Trim24, SLCO6A1, Erlec1, Kif14, Ubr3, Pced1b, Or6c76, Immt, VN1R4, Fry, Ska2, Jagn1, Prss37, Tmprss5,
Scg2, Enam, Or2l13, Or13c3, Snph, Or5d18, Poc5, Taf5, SPATA31F1, Lipi, Wt1, STEAP1B, Pcdha4, Dym, Cert1, Awat2, Fabp9, Spring1, Artn, Dhx32, Pfkm, Or4d5, KIAA0408, Rab18, Gp5,
ACSM2B, Shld2, Dusp6, SPATA31D4, OR5L1, Fezf2, Srgap1, Pcdha9, Med30, Mettl17, TCL1B, Fshb, Macc1, Spcs3, Ubxn4, Fgf10, Gpr87, Nfu1, Smim31, Borcs7, Rnf121, Pcbp2, Itih2, Or52n4, Rnf34,
Mab21l1, Or3a1, CLEC4C, LOC107987479, Nedd9, Cort, Amigo2, Stambpl1, Chrm2, Sem1, Krtap3-3, Fcgrt, Klkb1, Slc22a16, Plet1, Sft2d1, Pstpip2, Prss2, Adh7, Ankrd49, Stoml3, Gfral, Or52n2, ZNF180, Spmip11,
TAS2R10, Adam20, OR4A16, Nup160, Fer1l5, Or2a14, Rad51ap2, Gemin8, Zfp276, Tnfaip6, Mfsd12, PRAMEF7, Gdf3, Uchl5, Or4a47, Zkscan1, Hipk4, Neurod6, Arap2, Egfl7, Mageb5, Tsg101, Itga1, Chia1, Mef2c,
Eef1akmt4, Prtg, Nat8, Sgcg, Dixdc1, Nms, Atp6v0d2, Lrch3, Aadac, Leng8, Taf9b, Pum2, Pi15, Tex47, Slc4a10, Alas2, Kera, Mcts1, Or6c1, H4C15, Gal3st3, Or10g3, OR4F29, Acp3, Agbl3,
Arap1, Atad2b, SSX4B, Riox2, LPA, Rbbp5, Rin3, Prdm8, Ube2a, Or4d10, OR5AC2, Zc3hc1, Fkbp8, Ankle1, Anp32a, Telo2, Ubap1, Nrarp, Rnf150, Zfp775, Ifi44l, Gnat3, Adgrg4, Bhlhe41, Cripto,
Pcnx1, Or10g6, Taf7, Arl13a, Ankrd40, Akap17a, Il34, Tmc1, Fbxo25, Atp6ap2, Cyp4v3, Aasdhppt, Gramd2b, Or10a3, Gnas, Ttc33, Ints4, Apol7a, Srfbp1, Mpo, Csrnp3, Tchhl1, Adam28, Plscr1, Pmch,
Tinagl1, Palld, Magel2, Vpreb1a, Cep70, Egfr, Pcdhgb5, OR7G1, Ermap, Stt3a, Or6k3, DEFB110, Med18, OR52E6, Nt5m, C1s1, KRTAP13-2, Bloc1s4, Cd163, Fpr1, Tirap, Lhx9, Pik3cg, Fam133b, Krt222,
Eml6, Gp2, Efemp2, Dcbld2, Dck, Sult6b1, Clec2d, B3glct, CYP4F2, Fpr2, KRTAP4-3, Enpp5, MBD3L5, Tmem207, Septin11, Astl, OR5F1, OPN1MW3, Plxna2, Ap4e1, Sfmbt2, Tpp2, Sycp3, Bclaf3, Yeats2,
CES2, Tas2r146-ps1, Plscr5, Haus5, Mmut, Triqk, Kansl1, Usp25, HLA-DOB, Epc2, Serpinb8, BTN3A1, CNTNAP3C, Hdgfl2, Pcdhb3, Lpar4, Shroom3, Pcdhac2, Gtf2e1, Ogfrl1, Cylc2, Or56a3, XNDC1N, Vps13b, Cycs,
OR8U1, Tph2, Ift57, Larp4, Ros1, Veph1, Cnrip1, Gabrg1, Plce1, Dedd, Or52r1, Zscan12, Abcb1b, Lix1, Tmem260, Nat10, Timm21, Styx, Neurod1, Or5b3, Cwf19l2, Blzf1, Pdha1, ALPP, Sftpd,
Tnfsf13b, Ascl3, Erc2, Or51f2, Lcn8, Gsc, S100g, GTF2H2C, Sostdc1, Or5d3, Myef2, Plp1, Kcne1, Tmprss11f, VN1R5, Ugt1a6a, Cnbd2, Or2t6, Fancc, Ldlr, Tspan1, Chordc1, Ube2k, Cldn2, Or9q2,
Mmrn1, Rnaseh2b, Rplp1, Pkig, Gosr1, Mat1a, Hrnr, Trpc5os, Ptx3, Pskh1, Pcdhga8, Abcb5, Pcdhga7, Dbx2, Cog3, Ccnt1, Or2t1, Kctd15, Cep295, Rgs6, Neurog2, Odam, Slc12a9, DEFB107A, Zfp217,
Ncapg, Hexim1, Elp3, Or13g1, Dclk2, Or8d1, OR4C16, Lce1m, Cdk5rap2, ZNF845, Zfhx4, Supt3, Npvf, Nucks1, Kdm4c, Mrps35, Htd2, Pcdhgb1, Yars2, Dot1l, Sec14l2, Vma22, Pla2g4c, RBMY1D, Snw1,
Il18rap, Arfgef3, Saysd1, Idi1, Slc17a6, G2e3, ZNF780A, Fcer2a, Ociad2, Ccdc172, Cpne2, Pmel, Idh1, Med27, Trpc7, Ear3, Fam170a, OR13H1, Magea10, Lrcol1, Plscr4, Vps41, Zranb1, Clvs2, Tesk2,
Vangl2, Minar2, Bcl2a1a, Xcl1, Zcchc7, Sh2d1b1, Or1b1, Crygc, Pcdhb4, DEFB113, Med19, Asb4, Ttpa, Dhrs9, Haus1, Zdhhc18, Pnpla8, A3galt2, Phospho2, Itprid1, KRTAP5-11, Scai, Or56b2, Dspp, TAS2R4,
Vxn, Acot1, Nif3l1, Dnah2, Ubxn11, Ifi211, Itih1, Sync, Cyb5a, CCL21, Or8u3, Cyld, Tnk1, Clhc1, Slc22a14, KRTAP10-11, Tfeb, Riok2, Cpvl, Lbx1, Filip1l, Gtf2e2, Tex26, Cby2, Tfec,
Sytl5, Arhgap29, Gzf1, Atp11b, Ankrd44, Or52a5, Alg3, Sdf2, Or4f6, Cd40lg, Spire1, Bhmt, Rgs18, Zkscan8, Nup35, Agk, Dgkb, S1pr1, Gtpbp1, Yipf4, Otub2, Casp1, Potefam1, Hsd3b1, Snx9,
Btbd16, Cerkl, OR10H3, Nme5, GPR75-ASB3, Or51i1, Sult1b1, Poln, Clec12a, Rpl22l1, Spink14, Abca4, GOLGA8G, Crebrf, ZNF44, Map7d3, Ogdh, Sub1, Sez6, Pm20d1, Clk4, L3mbtl4, DEFB116, Drgx, Tshb,
Snx2, Tcf20, Klhl6, Epgn, Tmx2, Fgf13, Trpc6, Mrpl13, Arid5a, Slc26a3, Tenm4, Slco4a1, Rimkla, Cadps2, Cox5b, Mre11a, Daam1, Or1j1, Atp5po, Mplkip, Dnaaf19, Smarcad1, Mrgprx1, Ush2a, OR10H2,
Or2v2, Hsd17b4, Or2a12, Polk, Klrb1, Myf5, Ccnb1, Arhgap36, TRIM6-TRIM34, Ska1, Pde4d, Ap4s1, Zfp507, FAM9B, Spata9, Kif4-ps, Chic1, Bpnt1, Barhl1, Proser3, Pmp2, OR5H15, Gcg, Cnga1, Lsm14a,
Chga, SLCO1A2, Or5m3, Endov, Stk10, Or10w1, Trp53rkb, Fam228b, Nono, Cdc25c, Aven, Or6c70, Chchd2l2, Hspa12b, Tgm7, Or8i2, Rem2, Atraid, Hal, Ifnb1, Zfand6, Pdcl3, Chrna5, Fsbp, Prom1,
Gtf2a2, OR5W2, Klrc1, Endod1, Or5d14, Or2b11, Marcks, Or5b21, Leprot, Csmd3, Tuba1b, Or5m9, Fbxw10, Anxa5, OR8G5, Imp4, Rb1cc1, DEFB118, Neu3, Dlc1, Il1r1, Cd55, Trat1, Ntm, Psmb2,
Or5al1, SLCO1B1, Pard3, Tnk2, Dscam, Evi2a, Gapdh, Zfp462, Mpg, Bri3bp, Ntng2, Serpinb6a, Txnrd3, Mageb16, Zkscan7, Adgrf3, Tlr6, Clxn, Nek3, Or51q1, Mrps18a, Nckap1l, CYP3A5, Wipf2, Ube2s,
Rft1, Hykk, Aadacl4, Mtfr2, Clrn2, MS4A6A, Hif1an, Arl11, Atoh7, Cox7a2l, Kcnh8, Gpatch2, Tmem203, Clip4, CYP2A7, Spidr, Pdlim3, Kxd1, Rbm24, Thoc2, Zfp57, Fer, Themis, Gpx1, N4bp2,
Slc39a12, Ahcyl2, OR5P3, Cst3, KRTAP4-5, Eif4a2, Exog, Gmps, Mmp27, Rnf212, Riok3, D130043K22Rik, Ttyh2, Gria2, Fbxw20, Tecta, CYP4F12, OR5P2, Hook3, Prl, Rad52, Calm1, Spink8, OR5M1, OR7E24,
Pura, Mrps33, Tex13d, Ift81, ZNF778, Mllt3, Tmem213, Fbxo46, Or6x1, Gltpd2, Hjurp, Ndufb11, Rcbtb2, Tnfsf14, Dnaja2, Il1rl2, Poc1a, OR2T7, Ccdc178, Ttc23, Tmed3, Neu4, Nwd2, Aoah, Hc,
Rhbdf2, Ifna7, Psmd14, Rpl28, Psmd5, OR14A2, Ifrd1, Triml2, Adgrf5, Dhrs7c, Nedd8, H2al3, Rbm12b1, Zfp536, OR5T3, Or6c3, Rcc1, Lrrc3b, Pi4k2a, Pcdhb5, Or52w1, Stx7, Aoc2, Pth2r, Zfp146,
Or4c15, Catsperh, Hmmr, Gstz1, SERPINA3, Pdss1, OR10AG1, Cstf2t, Pigt, Radx, Map9, Or5v1, Rad18, Rpl29, Cwc22, Gpr12, Or10g9, Robo2, Ankrd53, Or51b4, Fmo4, Smu1, Zswim7, Nox4, Or56a4,
Sp7, Pcdhga5, Xpot, Shld3, F13b, Dad1, Ddx59, Tspyl4, Or4c11, Ugt1a7c, OR56B4, Mrpl35, Dpy30, Kank3, Dpep2, FXYD6-FXYD2, Ace2, Csn1s1, Siah3, Tmub2, Vwa3b, Or51e2, Tada2a, Inhca, Alox15,
Carmil2, Ttc23l, Timm17a, Commd3, Nipsnap3a, Angptl3, Acaca, Rag2, Kcnj10, Ndst4, Areg, Tbc1d1, Cdc25a, Rpl23a, Or6f1, Phf10, Xirp2, Get4, Serpinb9, ZNF334, Mrps7, Rfx8, Mcm5, Cul5, Liph,
DEFB124, Fam240b, Lpin2, Phf11, Armcx1, Susd6, Mat2b, Copa, Armcx3, Apobec2, GNG5B, Dct, ZNF25, Hdgf, Mtmr6, Ccdc184, Kctd5, Hinfp, Galr2, Cnga3, Fam8a1, Or8d2, Pgap1, ZNF429, TAS2R14,
Gbp6, OR7D4, Pdhx, Lrig3, Or5an1, PWWP4, Crispld1, Cacna1d, Ttc29, Ypel1, Mapre2, Smim14, Kcnab1, Sp8, Spart, Ezr, Polr3b, Shroom1, Pzp2, C1ql2, Il11ra1, Glipr1l1, Or4n5, Atxn2, Il21,
Slc35a2, Chd9, Rbbp9, Scpppq1, Nlrp9b, Or51f1, H1f3, Add3, Ppt1, Arpc1b, Dpy19l3, Sirpb1a, Pcdhgb7, Cabin1, Tmem106a, Sf3a1, Ankle2, Trappc13, Hormad2, Gbp2, Tek, Trappc3l, Acadl, Timm22, Phyhipl,
Samd9l, Cers2, Ptk6, Slc6a20b, Taf9, Agtr1a, Galnt5, Cep128, P2ry12, Aurkb, REG1B, Tipin, Anks4b, Tpr, Gga3, Timcc, Fkbp9, Fam110a, Tatdn3, Cacng3, Trim5, Timm10, Lyg1, OR2AK2, Dtymk,
Rbbp6, Or5k3, Frmpd4, Or1j4, RFPL4AL1, Uchl3, Serpinb12, OR14C36, Rfk, OR5B2, Or2w1, Kat2b, Psd3, Crisp3, Blcap, Taf1b, Mrpl40, Or2y1, Elapor2, Lamtor4, Rptn, Prkab1, Lrit2, Plppr2, Psmd11,
Mbl2, Mknk1, Pfn4, Mkrn2os, Glipr1, SLC60A2, Uxt, Rp1l1, Krtap27-1, Trim26, TRIM22, Matcap2, Tmx3, Csf3r, Or8a1, Col4a4, CKMT1B, Zc3h12b, Ripply3, Cfh, Cul2, Zc3h6, Mmp13, Or52n5, Sf3b4,
Spop, Epc1, Napsa, Azin2, OR7A17, Cysltr1, Polr1e, PRR23B, Alkbh1, Or51g1, Iqcg, Zfp354c, Capns2, Ndufaf1, Adprhl1, EIF3CL, Meis1, Pmpcb, Pop5, Defa6, Trpm8, Kidins220, Cela2a, Or4k15, Akr1b10,
Tcea1, Or4p4, Ccn6, Lipm, Pcdha5, Lgalsl, OR51C1, LY6S, Sh3d19, Nudt1, Or4c12, Rlig1, Slc52a3, Or2ag2, Enpp3, Gon7, OR5K4, Spata13, Vwa8, Or8b3, Tnrc18, ZNF724, Dcn, Bend3, Or10ad1,
Or2h1, Bco2, Hopx, Tshr, Stil, Eomes, Fbxo43, Or4l1, Cd5l, Ptgs1, Ankhd1, Prpf40b, Secisbp2l, Mrpl16, H2ap, Tamm41, UGT1A3, Mrpl19, Col1a2, Nmnat2, KRTAP4-12, Tes, Dhx29, Zfp42, Vamp4,
Col16a1, Ccdc169, Dmtf1, Catspere1, Cxcl10, Spink13, Rnft2, OR2AP1, Sgk1, Anxa10, Ubqln2, Tfpi2, Gal3st4, OR4C46, Zfp212, Or2d3, Ccdc157, Tufm, Gpr18, OR5K2, Cmc4, Laptm4a, Smim17, Lrrc49, Alyref,
Upk1b, Lpcat3, H2bc4, Hoxc12, Or9k2, Cenpw, Prodh2, Or11g2, Rpl36al, DEFB105B, Pmp22, Pxmp2, Mettl22, Slc1a1, Chaf1a, Plpp3, OR51V1, Ssr2, Scel, Mat2a, Ogt, Rhag, Agmo, Tmem62, Adamts9, Eef1akmt1,
Satb2, Ccdc125, Gdnf, TP63, OR12D3, PPP1R2B, Tmtc3, Plpp7, Haus3, Kcns1, Gtf3c6, Clrn1, Tmem45a, Rdh16, Gpx3, Ghsr, Nme7, C1qtnf7, Stap1, Rabl3, Napepld, Or5b12, Nudcd2, Klhl41, Or10a2,
Cpb1, ZNF233, Tex15, Lin7a, Npr2, Hey1, TAS2R1, Olr1, Csta1, Cers6, Hook2, Or8k3, Nlrp4e, Fam177a, SPIN2B, LOC112694756, Il7r, Thap1, Fmr1nb, E2f2, Or11h4, Cylc1, Gja1, Dcun1d1, Spata17,
Cenpl, Hoxb7, Eri2, Or4f17, Smox, Akr1e1, Fgb, Atp5f1a, Or6c2, Cfap276, Ttll1, Cd36, Ephb3, Eif1ax, Dsg3, Clec1b, Acvr2b, Ctxn2, Spryd4, Dnttip2, Rfxank, Ddi2, Pacsin3, Atg13, Fgfr1,
Lnx1, Lmbrd2, Or6c75, Msantd5, Or9g4, Lyg2, Kti12, OR2AJ1, Sult2a1, H2bc13, Mad1l1, Clint1, Supt6, Nav2, Best3, Gne, Morn4, Zbtb25, Myog, SLC22A9, Jhy, Asb12, Slc6a2, Ifit3, Cetn1,
Tmprss11d, Pcdhb2, Gyg1, Tefm, Pik3c3, Adar, Ces1g, Gabrr3, Trim29, Yipf7, Kifc3, Sertm2, Cnot7, Syt16, Or10d3

Set: ALX4
